Organism: Bos taurus
Source: Gene Ontology annotations
Aspect: cellular component
Evidence codes: IBA biological aspect of ancestor; IEA electronic annotation

Genes annotated directly (2):
- BBIP1: part of, IEA; IBA
- BBS7 (Bardet-Biedl syndrome 7): part of, IEA; IBA

Genes annotated directly: part of, IEA (6):
BBS9 TTC8 BBS5 BBS2 BBS1 BBS4

GO term: BBSome
A ciliary protein complex involved in cilium biogenesis. It consists of at least seven Bardet-Biedl syndrome (BBS) proteins and BBIP10. It moves in association with IFT trains through cilia (likely as an IFT-A/B adaptor or cargo), and is required for the integrity of IFT-A and IFT-B.
Identifier: GO:0034464
Synonyms: Bardet-Biedl syndrome complex
Parent terms: is a protein-containing complex; part of cilium
